Organism: Homo sapiens
Source: Harmonizome dataset HMDB Metabolites of Enzymes
Set type: metabolite
Association: protein-metabolite associations by manual literature curation
Measurement: association by literature curation

Genes (77):
- ABCB4 (ATP binding cassette subfamily B member 4)
- APOA5 (apolipoprotein A5)
- ARFGAP1 (ARF GTPase activating protein 1)
- ATP10A (ATPase phospholipid transporting 10A (putative))
- ATP10B (ATPase phospholipid transporting 10B (putative))
- ATP10D (ATPase phospholipid transporting 10D (putative))
- ATP11A (ATPase phospholipid transporting 11A)
- ATP11B (ATPase phospholipid transporting 11B (putative))
- ATP11C (ATPase phospholipid transporting 11C (ATP11C blood group))
- ATP8A1 (ATPase phospholipid transporting 8A1)
- ATP8A2 (ATPase phospholipid transporting 8A2)
- ATP8B1 (ATPase phospholipid transporting 8B1)
- ATP8B2 (ATPase phospholipid transporting 8B2)
- ATP8B3 (ATPase phospholipid transporting 8B3)
- ATP8B4 (ATPase phospholipid transporting 8B4 (putative))
- ATP9A (ATPase phospholipid transporting 9A)
- BDH1 (3-hydroxybutyrate dehydrogenase 1)
- CEPT1 (choline/ethanolamine phosphotransferase 1)
- CHKA (choline kinase alpha)
- CHPT1 (choline phosphotransferase 1)
- CLC (Charcot-Leyden crystal galectin)
- LCAT (lecithin-cholesterol acyltransferase)
- LPCAT1 (lysophosphatidylcholine acyltransferase 1)
- LPCAT2 (lysophosphatidylcholine acyltransferase 2)
- LPCAT3 (lysophosphatidylcholine acyltransferase 3)
- LRAT (lecithin retinol acyltransferase)
- LYPLA1 (lysophospholipase 1)
- LYPLA2 (lysophospholipase 2)
- MOGAT2 (monoacylglycerol O-acyltransferase 2)
- PCTP (phosphatidylcholine transfer protein)
- PCYT1A (phosphate cytidylyltransferase 1A, choline)
- PCYT1B (phosphate cytidylyltransferase 1B, choline)
- PEBP1 (phosphatidylethanolamine binding protein 1)
- PEBP4 (phosphatidylethanolamine binding protein 4)
- PEMT (phosphatidylethanolamine N-methyltransferase)
- PITPNA (phosphatidylinositol transfer protein alpha)
- PITPNB (phosphatidylinositol transfer protein beta)
- PITPNM1 (phosphatidylinositol transfer protein membrane associated 1)
- PITPNM2 (phosphatidylinositol transfer protein membrane associated 2)
- PITPNM3 (PITPNM family member 3)
- PLA2G10 (phospholipase A2 group X)
- PLA2G12A (phospholipase A2 group XIIA)
- PLA2G12B (phospholipase A2 group XIIB)
- PLA2G15 (phospholipase A2 group XV)
- PLA2G1B (phospholipase A2 group IB)
- PLA2G2A (phospholipase A2 group IIA)
- PLA2G2C (phospholipase A2 group IIC)
- PLA2G2D (phospholipase A2 group IID)
- PLA2G2E (phospholipase A2 group IIE)
- PLA2G2F (phospholipase A2 group IIF)
- PLA2G3 (phospholipase A2 group III)
- PLA2G4A (phospholipase A2 group IVA)
- PLA2G4B (phospholipase A2 group IVB)
- PLA2G4C (phospholipase A2 group IVC)
- PLA2G4D (phospholipase A2 group IVD)
- PLA2G4E (phospholipase A2 group IVE)
- PLA2G4F (phospholipase A2 group IVF)
- PLA2G5 (phospholipase A2 group V)
- PLA2G6 (phospholipase A2 group VI)
- PLB1 (phospholipase B1)
- PLCD3 (phospholipase C delta 3)
- PLD1 (phospholipase D1)
- PLD2 (phospholipase D2)
- PLD3 (phospholipase D family member 3)
- PLD4 (phospholipase D family member 4)
- PLD6 (phospholipase D family member 6)
- PLSCR1 (phospholipid scramblase 1)
- PLSCR2 (phospholipid scramblase 2)
- PLSCR3 (phospholipid scramblase 3)
- PLSCR4 (phospholipid scramblase 4)
- PLSCR5 (phospholipid scramblase family member 5)
- PLTP (phospholipid transfer protein)
- PNPLA6 (patatin like domain 6, lysophospholipase)
- PTDSS1 (phosphatidylserine synthase 1)
- SCGB1A1 (secretoglobin family 1A member 1)
- SGMS1 (sphingomyelin synthase 1)
- SGMS2 (sphingomyelin synthase 2)

Set: PC(22:4(7Z,10Z,13Z,16Z)/24:1(15Z))
Link: http://www.hmdb.ca/metabolites/HMDB08651
